Gene set: GOBP_DENDRITE_DEVELOPMENT
Species: Homo sapiens
Database: MSigDB 2026.2.Hs, GO biological process
Description: dendrite development
Exact source: GO:0016358

Members (195):
COBL, DAB2IP, MEF2A, BLOC1S6, NSMF, RAB21, NLGN2, PAK3, GSK3B, ACTL6B, DOCK10, WNT7A, IGF2BP1, STRN, ZDHHC15, BBS4, CTNND2, MGARP, TRPC5, MAP1B, CAPRIN1, CFL1, RTN4IP1, MPDZ, YWHAH,
SRCIN1, RELN, SS18L1, CD3E, ANAPC2, EFNA1, NRP1, SCARF1, DTNBP1, RAP2A, CDKL5, MFSD2A, CSMD3, KLF7, CUX2, ARF4, KIF1A, DGKG, SHANK3, CDKL3, PAFAH1B1, EEF2K, CAMK1, WASL, FZD4,
CELSR2, CDC42, DISC1, SMAD3, PRICKLE1, MAPK8IP2, NEURL1, LZTS3, TBC1D24, BTBD3, CAMK2A, DHX36, EPHB3, ABL1, ARHGAP44, DPYSL5, CDK5, OBSL1, HDAC2, BMPR1A, CHRNA7, DLG4, DIP2A, MAP1S, LRP4,
GRIN3A, FMR1, STAU2, DCC, SIPA1L1, LLPH, KCTD12, ITSN1, SDC2, MEF2C, SEZ6, ABI2, CDC20, PSEN1, CDK5R1, FARP1, TANC2, TRAK2, EPHA4, CHRNA3, TAOK2, LST1, ARF6, TRAPPC4, PARP6,
PDLIM5, SHANK1, CUX1, C21orf91, SEMA4D, GPR37, CAMSAP2, NEDD4L, HECW2, FOXO6, ARC, NUMBL, EFHC2, PTPRD, KHDC3L, FLRT1, GPRASP3, SLC30A1, CAMK2B, SLC12A5, PACSIN1, ARHGAP32, RAB17, GORASP1, CARM1,
CPEB3, APOE, TRAK1, PTN, PTPRS, IQSEC1, MAP6, FBXW8, DVL1, BCL11A, LZTS1, SARM1, SEMA3A, CHRNB2, SMAD1, KNDC1, VLDLR, MAP2, TULP1, ZNF365, MARK1, APP, LPAR1, ANKRD27, MCF2,
LRP8, ARHGAP33, ZMYND8, BMP5, SULT4A1, PPFIA2, CUL7, MINK1, ARMCX5-GPRASP2, MAP1A, BMP7, DLG5, EPHB1, CAMK1D, PREX1, HECW1, ABITRAM, NGEF, IL1RAPL1, CAPRIN2, ALK, KLHL1, IL2, TMEM106B, PHACTR1,
ADGRB3, BAIAP2, ABI3, MAPRE3, TNIK, SRGAP2C, RAPGEF2, CTNNA2, GHRL, KIAA0319, DBN1, ZNF296, LRRK2, GRM5, NLGN1, PTEN, NEDD4, SRGAP2, EZH2, EPHB2
